# GOMF_CORECEPTOR_ACTIVITY

Organism: Homo sapiens
Source: MSigDB 2026.2.Hs, GO molecular function

coreceptor activity

Members (69):
RAMP3, GPC6, CD8B, CD28, LRP4, PTK7, IL18RAP, RGMB, CD19, TMIGD2, CRLF2, HJV, ITGB8, NECTIN2, OSMR, CD80, IL20RA, IL10RB, IL12RB1, ROR2, ERBB2, LRP5, ITGAV, ZP2, LRP6,
CSPG4, IL1RAP, FCRL5, RGMA, RAMP2, IL2RG, IL17RC, KDR, ITGA4, LY96, GPC4, NRP1, LIFR, NGFR, LBP, RECK, NECTIN1, ITGB1, IL6ST, TGFBR3, CD86, IL12RB2, ROR1, LILRA4, CD4,
GHSR, ACVR2A, IL2RB, RYK, ENG, CXCR6, CD8A, GPR15, ITGB3, ITGB6, CXCR4, RAMP1, CSF2RB, CDON, ACKR3, FCRL1, CD8B2, CCR8, CCR5

Exact source: GO:0015026
